h (hairy)
Drosophila melanogaster, TFLink, small-scale evidence

Targets (5):
- ac (achaete): electrophoretic mobility shift assay [REDfly]; PMID 20965965, 12086602, 15893980
- egh (egghead): electrophoretic mobility shift assay [REDfly]; PMID 20965965, 15252443
- prd (paired): electrophoretic mobility shift assay [REDfly]; PMID 20965965, 15252443
- run (runt): electrophoretic mobility shift assay [REDfly]; PMID 20965965, 10096066
- stg (string): electrophoretic mobility shift assay [REDfly]; PMID 20965965, 15252443
